Organism: Homo sapiens
Source: Harmonizome dataset DisGeNET Gene-Disease Associations
Set type: disease
Association: gene-disease associations curated from genetic association studies
Measurement: genetic association by data aggregation from genome-wide association and other genetic association studies

Genes (175):
ABCG2, ACKR3, ADI1, ADRA1A, ADRA2B, AGXT, AHSG, ALB, ALPL, ALPP, AMBP, APPBP2, APRT, AQP1, AR, ASRGL1, ATP12A, ATP2B2, ATP4A, ATP6V0A4, ATP6V1B1, ATRNL1, BEST1, BGLAP, BRS3,
CA2, CAD, CALCR, CAPN1, CARMIL1, CASR, CAT, CCL2, CCL27, CD14, CD44, CDH1, CHD1, CLC, CLCN5, CLCN7, CLDN14, CLDN16, CLDN19, CRYZ, CXCR6, CYP24A1, CYP3A5, DEFB1, DGKD,
DGKH, DMD, EDNRA, EEF1A1, ENO1, F2, FAM20A, FGF23, FLNA, FN1, FOXO1, GABPA, GLI2, GNRH1, GPR42, GPX1, GRHPR, GRPR, GSTM1, GSTP1, GSTT1, HAO1, HGF, HIPK2, HMGB1,
HPGDS, HPR, HSP90AA1, HSPA4, IL1A, IL1B, IL1RN, IL6, INSM1, ITPKC, KL, KLK3, LAT2, LCN2, LPAR2, LPO, LRP2, LRPAP1, MAPK8, MARCHF8, MED25, MGP, MLXIP, MMP9, MMRN1,
MTNR1A, MTOR, MUC4, MYLIP, NAT10, NCF1, NFE2L2, NLRP3, NOS3, NOX4, NRK, ORAI1, PBX1, PDE1A, PDLIM3, PFN3, PHEX, PIK3CA, PIK3CB, PIK3CD, PIK3CG, PKD1, PLIN5, PODXL, POMC,
POU2AF1, PPARG, PPARGC1B, PRKAG2, PRKCA, PRKCB, PRRT2, PTH, RAPGEF5, RGS14, SCN10A, SHROOM3, SIRT1, SIRT3, SLC13A2, SLC22A12, SLC26A1, SLC26A6, SLC2A6, SLC2A9, SLC34A1, SLC34A3, SLC36A1, SLC3A1, SLC4A1,
SLC5A2, SLC7A9, SLCO1B1, SLPI, SOD1, SPP1, SSTR4, TCF7L2, TFF2, TFF3, TGFB1, TLR3, TNF, TNFRSF11B, TPSAB1, TPSB2, TRPM7, TRPV5, UGT1A1, UMOD, VDR, VIM, WDR72, XDH, XPR1

Set: Kidney Calculi
Link: https://www.disgenet.org/browser/0/1/0/C0022650
